Organism: Caenorhabditis elegans
Source: WormEnrichr library Coexpression Predicted GO Cellular Component 2018
Set type: genes predicted for the term from their co-expression with genes already linked to it

Genes (124):
ceh-13, sax-1, ain-1, ubc-20, arl-8, lin-26, nhj-1, nhr-49, rab-6.2, pha-4, gsp-2, ldb-1, somi-1, zag-1, gid-2, ceh-20, klc-2, F19C6.2, ftt-2, lit-1, let-526, kin-19, unc-51, rnf-121, cit-1.2,
F54E7.9, mig-2, snr-1, hrpa-2, Y82E9BR.14, fox-1, vhp-1, sli-1, rsp-4, cox-5A, ced-10, epg-9, unc-62, cmd-1, dpy-21, ergi-3, egl-9, obr-3, dpy-27, isp-1, gnrr-2, bet-1, hmg-1.1, hlh-30, pqn-53,
prx-14, pmk-1, csnk-1, cap-2, mbk-2, C33A11.2, elof-1, snpn-1, cdc-14, unc-108, sqst-1, tiar-1, cap-1, egl-27, rab-11.1, atf-7, lin-40, lgg-2, Y54G11A.9, vhl-1, irx-1, cdc-42, icd-1, ltah-1.1, ehs-1,
pqn-21, ceh-38, rab-14, ulp-4, rab-5, ptrn-1, swan-2, rab-8, pptr-1, drap-1, zfp-1, epn-1, dct-1, mgl-1, daf-16, atg-18, C27F2.4, mvk-1, pab-2, let-381, plpp-1.1, apl-1, sucl-1, nuaf-6, idha-1,
pmk-3, dsh-1, plp-1, daf-1, C18B2.4, hpk-1, vps-32.1, dnc-6, spk-1, gcy-35, his-72, snap-29, sup-37, aakb-1, unc-84, rer-1, exc-4, lgg-1, zip-9, maea-1, ZK856.11, rho-1, nfyb-1, cks-1

Gene set: phagocytic vesicle (GO:0045335)
